Organism: Homo sapiens
Source: Enrichr library Orphanet Augmented 2021
Set type: genes associated with a disease
Resource: http://www.orphadata.org/

Genes (101):
ASTE1 PLGRKT JAGN1 METTL18 PARL SEC61B UXT PIGV NIPSNAP3A GTF2B COMMD3 PSME2 TMEM208 CKLF CLP1 MCEE RPF1 NCK1 SLC35B3 TMEM267 DHRS4 TRIM21 ALG2 GPN1 SLC61A1
DPM1 WASHC3 PSMG2 OSTC YIPF1 WDR53 TFB2M MGAT2 RAMAC RNF139 TXNDC12 CTBS KATNA1 LYSET METTL23 C2orf76 PPCS NRBF2 TMEM35B ATG4A NAT1 SELENOF TMEM179B CIAO2A INTS12
RNF181 C1GALT1C1 FBXO8 ATP6V0E1 NSMCE1 EAPP SDF2 HEXB MMADHC TRAM1 ANXA7 AGA TXNDC9 PSMC2 SELENOS ARPC3 PSME1 DRAM2 RPL36AL CYB561D2 RAB9A FBXO4 COMMD8 ERP44 CAPZA1
SYPL1 TRMO UNC50 CDC26 ADPRM TMEM126A TMBIM4 CD58 OXSM EDEM2 DAD1 NUBP1 NXT2 CMTM6 NOP10 AIMP1 THAP1 EMC7 VPS29 SLC66A3 RNF113A ATRAID RNFT1 TGDS ALG5
ORMDL2

Gene list: Aspartylglucosaminuria ORPHA:93
